Organism: Homo sapiens
Source: miEAA, miRPathDB GO Biological process mature

microRNAs (9):
hsa-miR-10b-5p, hsa-miR-641, hsa-miR-410-3p, hsa-miR-3617-5p, hsa-miR-9-5p, hsa-miR-221-3p, hsa-miR-4467, hsa-let-7a-3p, hsa-miR-181a-5p

microRNA set: negative regulation of gliogenesis
